# neuroendocrine cell differentiation

Organism: Drosophila melanogaster
Source: Gene Ontology annotations
Aspect: biological process
Evidence codes: IMP mutant phenotype

The process in which a relatively unspecialized cell acquires specialized structural and/or functional features of a neuroendocrine cell. A neuroendocrine cell is a cell that receives input form a neuron which controls the secretion of an endocrine substance.

Genes annotated directly (6):
- exex (extra-extra): involved in, IMP PMID:18336071
- tin (tinman): involved in, IMP PMID:21901108
- da (daughterless): involved in, IMP PMID:21901108
- fkh (fork head): involved in, IMP PMID:18336071
- dimm (dimmed): involved in, IMP PMID:18336071
- Abd-B (Abdominal B): involved in, IMP PMID:18336071

Identifier: GO:0061101
Parent terms: is a neuron differentiation; is a neuroepithelial cell differentiation
